Organism: Rattus norvegicus
Source: Alliance of Genome Resources disease annotations
Evidence codes: IEA electronic annotation

Associated genes (2):
- Trappc6a (trafficking protein particle complex subunit 6A): implicated via orthology, IEA based on Trs33 (Dme)
- Trappc6b (trafficking protein particle complex subunit 6B): implicated via orthology, IEA based on TRAPPC6B (Hsa), Trs33 (Dme)

Disease: neurodevelopmental disorder with microcephaly, epilepsy, and brain atrophy
An autosomal recessive intellectual developmental disorder characterized by global developmental delay, severe intellectual disability with poor or absent speech and autistic stereotypic behaviors, microcephaly, early-onset generalized seizures, and hypotonia that has material basis in homozygous mutation in the TRAPPC6B gene on chromosome 14q21.
Identifier: DOID:0060934
Synonyms: NEDMEBA; TRAPPC6B-RELATED CONDITION; TRAPPC6B-RELATED NEURODEVELOPMENTAL DISORDER
Parent terms: is a autosomal recessive intellectual developmental disorder
